dystonia 22, juvenile-onset
Homo sapiens, GenCC gene-disease validity submissions

Identifier: MONDO:0957539

Genes (1):
- TSPOAP1 (TSPO associated protein 1): strong (autosomal recessive, PanelApp Australia) PMID:33539324
